# hair cycle

Organism: Homo sapiens
Source: miEAA, miRPathDB GO Biological process mature

microRNAs (12):
- hsa-miR-125b-5p
- hsa-miR-130a-3p
- hsa-miR-140-5p
- hsa-miR-145-5p
- hsa-miR-153-3p
- hsa-miR-199a-5p
- hsa-miR-203a-3p
- hsa-miR-21-5p
- hsa-miR-34a-3p
- hsa-miR-422a
- hsa-miR-574-3p
- hsa-miR-6826-5p
